Organism: Mus musculus
Source: TFLink, small-scale evidence

Targets (1):
- Frzb (frizzled-related protein): inferred by curator [TRRUST]; PMID 22491945, 29087512

Transcription factor: Bcl11a (BCL11 transcription factor A)
